# 1-alkyl-2-acetylglycerophosphocholine esterase complex

Organism: Bos taurus
Source: Gene Ontology annotations
Aspect: cellular component
Evidence codes: IBA biological aspect of ancestor; IDA direct assay

An enzyme complex composed of two catalytic alpha subunits, which form a catalytic dimer, and a non-catalytic, regulatory beta subunit; the catalytic dimer may be an alpha1/alpha1 or alpha2/alpha2 homodimer, or an alpha1/alpha2 heterodimer. Modulates the action of platelet-activating factor (PAF).

Genes annotated directly (3):
- PAFAH1B3 (platelet activating factor acetylhydrolase 1b catalytic subunit 3): part of, IDA PMID:10542206; IBA
- PAFAH1B1 (platelet activating factor acetylhydrolase 1b regulatory subunit 1): part of, IDA PMID:10542206
- PAFAH1B2 (platelet activating factor acetylhydrolase 1b catalytic subunit 2): part of, IDA PMID:10542206; IBA

Identifier: GO:0008247
Synonyms: 2-acetyl-1-alkylglycerophosphocholine esterase complex; platelet-activating factor acetylhydrolase complex
Parent terms: is a catalytic complex
